# DIPHENHYDRAMINE

Organism: Homo sapiens
Source: Harmonizome dataset DGIdb Drug Targets 2026
Set type: drug
Association: protein-drug associations by data aggregation and curation
Measurement: association by data aggregation

An ether that is the benzhydryl ether of 2-(dimethylamino)ethanol. It is a H1-receptor antagonist used as a antipruritic and antitussive drug. (Chemical Entities of Biological Interest Ontology, CHEBI_4636)

Genes (7):
HNMT, HRH1, CYP2C9, CYP2C19, CYP1A2, CYP2D6, CYP3A4

Link: https://dgidb.org/results?searchType=drug&searchTerms=DIPHENHYDRAMINE
